GO term: acute inflammatory response
Species: Homo sapiens
Database: Gene Ontology annotations
Description: Inflammation which comprises a rapid, short-lived, relatively uniform response to acute injury or antigenic challenge and is characterized by accumulations of fluid, plasma proteins, and granulocytic leukocytes. An acute inflammatory response occurs within a matter of minutes or hours, and either resolves within a few days or becomes a chronic inflammatory response.
Identifier: GO:0002526
Parent terms: is a inflammatory response
Child terms with annotated genes: kinin cascade (3); acute inflammatory response to antigenic stimulus (16); regulation of vascular permeability involved in acute inflammatory response (3); activation of plasma proteins involved in acute inflammatory response (1); activation of blood coagulation via clotting cascade (3); acute-phase response (24)
Aspect: biological process
Evidence codes: IBA biological aspect of ancestor; IDA direct assay; IEA electronic annotation; ISS sequence or structural similarity

Genes annotated directly (6):
- VNN1 (vanin 1): involved in, IEA; ISS PMID:14966568
- NLRP6 (NLR family pyrin domain containing 6): involved in, IBA
- SCN11A (sodium voltage-gated channel alpha subunit 11): involved in, IEA
- SOD3 (superoxide dismutase 3): involved in, IDA PMID:31326693
- ACVR1 (activin A receptor type 1): involved in, IEA
- TNFSF4 (TNF superfamily member 4): involved in, ISS

Further genes annotated to more specific terms (47):
CTNNBIP1, F7, FCGR1BP, NPFF, IGHG1, F3, ASS1, FCGR3A, MBL2, IL6R, ELANE, AHSG, IGHE, TFRC, FCER1A, PLSCR1, ORM1, CD6, LCN2, C2CD4B, ITIH4, FCGR3B, FCGR2A, APOL2, FCGR2C,
GATA3, APCS, IL1RN, STAT3, F12, INS, ANO6, IL22, HPSE, CRP, LBP, C2CD4A, ORM2, IL22RA1, CEBPB, SIGIRR, KLKB1, IL6, FCGR2B, EPO, IL10RB, FCGR1A
